Relations of Homo sapiens GFAP in curated interaction databases, through Pathway Commons

GFAP interacts with ABI2 (IntAct/BioGRID) [PMID 32296183, 32814053]; ABLIM1 (BioGRID) [PMID 34079125]; ABLIM2 (IntAct) [PMID 32814053]; ACE2 (BioGRID) [PMID 36057605]; ACTB (HPRD) [PMID 16049941]; ADGRG2 (HPRD) [PMID 15174051]; ADRA1B (HPRD) [PMID 15174051]; AGA (HPRD) [PMID 15174051]; AHSG (HPRD) [PMID 15174051]; AKT1 (IntAct/BioGRID) [PMID 25640309]; ALB (IntAct/BioGRID/HPRD) [PMID 15174051]; ALDH1A1 (IntAct) [PMID 32814053]; ALDH3A2 (BioGRID) [PMID 34079125]; ALDH3B1 (BioGRID) [PMID 33961781, 34079125]; ALG3 (IntAct/BioGRID) [PMID 26186194, 28514442, 33961781]; AMPD3 (HPRD) [PMID 15174051]; ANLN (BioGRID) [PMID 31586073]; AP1M1 (HPRD) [PMID 15174051]; AP2B1 (IntAct) [PMID 32814053]; AP2M1 (BioGRID) [PMID 24189400]; AP4E1 (HPRD) [PMID 15174051]; APBB1 (HPRD) [PMID 16049941]; APLP2 (IntAct) [PMID 32814053]; APOA1 (HPRD) [PMID 15174051]; APOA2 (HPRD) [PMID 15174051].
GFAP interacts with APOA4 (HPRD) [PMID 15174051]; APOC1 (HPRD) [PMID 15174051]; APOC2 (HPRD) [PMID 15174051]; APOC3 (HPRD) [PMID 15174051]; APOE (HPRD) [PMID 15174051]; APP (IntAct/BioGRID/HPRD) [PMID 16049941, 21832049]; ARFGAP1 (IntAct) [PMID 32814053]; ASB3 (IntAct) [PMID 32814053]; ASIC4 (IntAct) [PMID 32814053]; ATM (HPRD) [PMID 15174051]; ATOH1 (BioGRID) [PMID 27542412]; ATP6V1B2 (IntAct) [PMID 32814053]; AURKB (BioGRID) [PMID 12686604]; BAG3 (BioGRID) [PMID 34079125]; BAHD1 (IntAct) [PMID 32814053]; BAIAP2 (IntAct) [PMID 32814053]; BBC3 (HPRD) [PMID 15174051]; BCAS2 (IntAct) [PMID 32814053]; BIRC2 (IntAct/BioGRID) [PMID 25416956]; BMI1 (IntAct) [PMID 34316702]; BPIFA1 (BioGRID) [PMID 33961781]; BRK1 (IntAct) [PMID 32814053]; C1orf198 (BioGRID) [PMID 34079125]; C6orf141 (IntAct) [PMID 32814053]; CABLES1 (HPRD) [PMID 15174051].
GFAP interacts with CABS1 (BioGRID) [PMID 33961781]; CALM2 (IntAct) [PMID 32814053]; CAMK2A (HPRD) [PMID 2155236]; CAMTA1 (HPRD) [PMID 15174051]; CARD10 (IntAct/BioGRID) [PMID 32296183, 34079125]; CASP1 (IntAct) [PMID 32814053]; CCDC120 (IntAct) [PMID 32814053]; CCDC196 (IntAct) [PMID 32814053]; CCDC57 (IntAct/BioGRID) [PMID 32296183]; CCNB1 (BioGRID) [PMID 33961781]; CCNC (IntAct) [PMID 32814053]; CDC23 (IntAct) [PMID 32814053]; CDC37 (IntAct/BioGRID) [PMID 24189400, 32296183]; CDC45 (HPRD) [PMID 15174051]; CDCP1 (HPRD) [PMID 15174051]; CDK1 (IntAct/BioGRID/HPRD) [PMID 7822264, 29128334]; CEBPA (BioGRID) [PMID 18239623]; CEP152 (BioGRID) [PMID 34079125]; CEP44 (HPRD) [PMID 15174051]; CEP76 (IntAct/BioGRID/HPRD) [PMID 16189514]; CFAP206 (IntAct/BioGRID) [PMID 25416956]; CFB (HPRD) [PMID 15174051]; CFD (HPRD) [PMID 15174051]; CFH (HPRD) [PMID 15174051]; CHKB (HPRD) [PMID 15174051].
GFAP interacts with CHMP4B (BioGRID) [PMID 31586073]; CIMAP1D (IntAct) [PMID 32814053]; CIT (BioGRID) [PMID 31586073]; CLCA2 (HPRD) [PMID 15174051]; CLEC4M (IntAct/BioGRID) [PMID 28514442]; CNOT1 (HPRD) [PMID 15174051]; COA5 (BioGRID) [PMID 33961781]; COL16A1 (IntAct) [PMID 18804107]; COQ2 (IntAct/BioGRID) [PMID 29128334]; CRB1 (HPRD) [PMID 15174051]; CRLF3 (IntAct) [PMID 32814053]; CROT (HPRD) [PMID 15174051]; CRYAB (BioGRID/HPRD) [PMID 16049941, 17590381]; CST3 (HPRD) [PMID 15174051]; CT55 (IntAct/BioGRID) [PMID 32296183]; CTBP1 (IntAct) [PMID 31041561]; CTNNB1 (IntAct) [PMID 32814053]; CTSF (BioGRID) [PMID 33961781]; CTSL (HPRD) [PMID 15174051]; CWF19L2 (IntAct/BioGRID) [PMID 32296183, 32814053]; DBF4 (IntAct) [PMID 32814053]; DCD (HPRD) [PMID 15174051]; DDI2 (IntAct) [PMID 32814053]; DDIT3 (IntAct) [PMID 32814053]; DDX39A (BioGRID) [PMID 32393512].
GFAP interacts with DERL1 (HPRD) [PMID 15174051]; DES (IntAct/BioGRID) [PMID 28514442, 32296183, 32814053, 33961781, 34079125]; DGKG (HPRD) [PMID 15174051]; DICER1 (HPRD) [PMID 15174051]; DIP2A (IntAct) [PMID 32814053]; DIPK2A (IntAct/BioGRID) [PMID 28514442]; DMD (HPRD) [PMID 15174051]; DNAH14 (IntAct/BioGRID) [PMID 28514442]; DNAJA3 (IntAct) [PMID 32814053]; DNASE1L1 (IntAct/BioGRID) [PMID 26186194, 28514442]; DNM1 (HPRD) [PMID 16049941]; DNM1L (IntAct/BioGRID) [PMID 29128334]; DPF1 (IntAct) [PMID 32814053]; DSCAM (IntAct) [PMID 35914814]; DSP (BioGRID) [PMID 34079125]; ECT2 (BioGRID) [PMID 31586073]; ELAPOR1 (IntAct) [PMID 32814053]; EMD (BioGRID) [PMID 34079125]; EMG1 (HPRD) [PMID 16189514]; ENKD1 (IntAct/BioGRID) [PMID 32296183]; ENTR1 (BioGRID) [PMID 34079125]; EPM2AIP1 (IntAct/BioGRID) [PMID 32296183]; ERBB3 (BioGRID) [PMID 24189400]; ERCC8 (IntAct) [PMID 32814053]; ERRFI1 (BioGRID) [PMID 24189400].
GFAP interacts with ESR2 (IntAct) [PMID 21182203]; ESRRB (BioGRID) [PMID 24189400]; ESS2 (IntAct) [PMID 32814053]; EXOC4 (BioGRID) [PMID 34079125]; EXTL2 (IntAct) [PMID 32814053]; EZH2 (BioGRID) [PMID 36517590]; F2 (HPRD) [PMID 15174051]; F7 (HPRD) [PMID 15174051]; FAM50B (IntAct/BioGRID) [PMID 25416956]; FAM83B (BioGRID) [PMID 34079125]; FAM83H (BioGRID) [PMID 34079125]; FANCG (IntAct) [PMID 32814053]; FASTKD1 (IntAct) [PMID 32814053]; FBXO25 (BioGRID) [PMID 20473970]; FGA (HPRD) [PMID 15174051]; FN1 (HPRD) [PMID 15174051]; FOXA2 (IntAct) [PMID 32814053]; FOXO1 (BioGRID) [PMID 36964488]; FXR1 (IntAct/BioGRID) [PMID 21653829]; FXR2 (IntAct/BioGRID) [PMID 21653829]; FYN (IntAct) [PMID 32814053]; GABARAP (IntAct) [PMID 20562859]; GABARAPL1 (IntAct) [PMID 20562859]; GABARAPL2 (IntAct) [PMID 20562859]; GABBR1 (HPRD) [PMID 15174051].
GFAP interacts with GAN (BioGRID) [PMID 33961781]; GARIN5B (HPRD) [PMID 15174051]; GBA1 (BioGRID) [PMID 34644545]; GCN1 (HPRD) [PMID 15174051]; GJC2 (HPRD) [PMID 15174051]; GOLGA2 (IntAct/BioGRID) [PMID 25416956, 25910212, 32296183]; GOLGA6A (BioGRID) [PMID 33961781]; GRAP2 (IntAct/BioGRID/HPRD) [PMID 15174051, 16189514]; GRB10 (IntAct) [PMID 32814053]; GRB2 (IntAct/BioGRID) [PMID 24189400]; GSN (HPRD) [PMID 15174051]; H3C13 (IntAct) [PMID 32814053]; H3C14 (IntAct) [PMID 32814053]; H3C15 (IntAct) [PMID 32814053]; HDAC9 (BioGRID) [PMID 33961781]; HEATR1 (IntAct/BioGRID) [PMID 28514442]; HEXIM1 (BioGRID) [PMID 29845934]; HGS (BioGRID) [PMID 19019082]; HLTF (BioGRID) [PMID 33961781]; HMGB1 (IntAct/BioGRID) [PMID 28514442, 29382328]; HNRNPK (IntAct) [PMID 32814053]; HOMEZ (BioGRID) [PMID 32296183]; HOOK3 (BioGRID) [PMID 33961781]; HP (HPRD) [PMID 15174051]; HPX (HPRD) [PMID 15174051].
GFAP interacts with HSP90AA1 (HPRD) [PMID 16049941]; HSPA5 (BioGRID) [PMID 24189400]; HSPA8 (IntAct/BioGRID/HPRD) [PMID 16049941, 28514442]; HTT (IntAct) [PMID 17500595, 32814053]; HYAL2 (IntAct) [PMID 32814053]; IARS2 (BioGRID) [PMID 34079125]; ICA1L (IntAct) [PMID 32814053]; IDE (BioGRID) [PMID 33961781]; IFFO1 (BioGRID) [PMID 34079125]; IFFO2 (BioGRID) [PMID 34079125]; IFT20 (IntAct) [PMID 32814053]; IGDCC4 (HPRD) [PMID 15174051]; IGHG1 (HPRD) [PMID 15174051]; IGKC (HPRD) [PMID 15174051]; IKBKG (IntAct/BioGRID) [PMID 21988832]; IL16 (IntAct) [PMID 32814053]; INA (IntAct/BioGRID) [PMID 28514442, 33961781, 34079125]; INTS4P2 (BioGRID) [PMID 28514442]; IQUB (IntAct) [PMID 32814053]; ITGA2 (HPRD) [PMID 15174051]; ITGB5 (HPRD) [PMID 15174051]; ITIH1 (HPRD) [PMID 15174051]; ITSN1 (IntAct) [PMID 35914814]; JADE3 (IntAct) [PMID 32814053]; JARID2 (HPRD) [PMID 15174051].
GFAP interacts with JPH3 (IntAct) [PMID 32814053]; KCNF1 (BioGRID) [PMID 33961781]; KCNMA1 (HPRD) [PMID 15174051]; KIAA0408 (IntAct/BioGRID/HPRD) [PMID 16189514, 31515488, 32814053]; KIAA1217 (IntAct) [PMID 32814053]; KIAA1671 (BioGRID) [PMID 34079125]; KIF14 (BioGRID) [PMID 31586073, 34079125]; KIF20A (BioGRID) [PMID 31586073]; KIF23 (BioGRID) [PMID 31586073]; KIFC3 (IntAct) [PMID 32814053]; KLHL20 (IntAct) [PMID 32814053]; KLK3 (HPRD) [PMID 15174051]; KRT1 (BioGRID/HPRD) [PMID 15174051, 34079125]; KRT10 (HPRD) [PMID 15174051]; KRT13 (IntAct/BioGRID/HPRD) [PMID 15174051, 25416956, 25910212, 32296183]; KRT14 (HPRD) [PMID 15174051]; KRT15 (IntAct/BioGRID) [PMID 25416956, 25910212, 32296183]; KRT16 (HPRD) [PMID 15174051]; KRT18 (BioGRID) [PMID 34079125]; KRT19 (IntAct/BioGRID) [PMID 25910212, 32296183, 32814053, 34079125]; KRT27 (IntAct/BioGRID) [PMID 32296183]; KRT31 (IntAct/BioGRID) [PMID 32296183]; KRT33B (IntAct) [PMID 32814053]; KRT39 (IntAct/BioGRID) [PMID 32296183]; KRT5 (HPRD) [PMID 15174051].
GFAP interacts with KRT6A (HPRD) [PMID 15174051]; KRT6B (HPRD) [PMID 15174051]; KRT8 (BioGRID) [PMID 34079125]; KRT9 (HPRD) [PMID 15174051]; KRTAP3-2 (BioGRID) [PMID 33961781]; LASP1 (IntAct) [PMID 32814053]; LAT (HPRD) [PMID 15174051]; LBX2 (BioGRID) [PMID 33961781]; LDB3 (HPRD) [PMID 15174051]; LENG1 (IntAct/BioGRID) [PMID 32296183]; LENG8 (IntAct) [PMID 32814053]; LGALS14 (IntAct/BioGRID) [PMID 25416956, 31515488, 32296183]; LGALS9C (IntAct) [PMID 32814053]; LHB (BioGRID) [PMID 33961781]; LMO2 (IntAct/BioGRID) [PMID 25416956]; LNX1 (IntAct) [PMID 32814053]; LONRF2 (IntAct) [PMID 32814053]; LPIN1 (IntAct) [PMID 32814053]; LPP (BioGRID) [PMID 34079125]; LSM14B (IntAct) [PMID 32814053]; LUZP1 (BioGRID) [PMID 33961781]; LZTS2 (BioGRID) [PMID 34079125]; MACO1 (BioGRID) [PMID 34079125]; MAP1LC3A (IntAct) [PMID 20562859]; MAP1LC3B (IntAct) [PMID 20562859].
GFAP interacts with MAP3K5 (HPRD) [PMID 16049941]; MAPK8IP2 (IntAct) [PMID 32814053]; MAPK9 (IntAct/BioGRID) [PMID 32296183]; MAPT (IntAct) [PMID 35063084]; MBP (HPRD) [PMID 16049941]; MCRS1 (IntAct) [PMID 32814053]; MEN1 (BioGRID/HPRD) [PMID 12169273]; MEPCE (BioGRID) [PMID 29845934]; METTL27 (IntAct) [PMID 32814053]; MIA2 (HPRD) [PMID 15174051]; MICAL2 (IntAct) [PMID 32814053]; MLC1 (IntAct) [PMID 32814053]; MOS (IntAct/BioGRID) [PMID 25416956]; MRTFA (IntAct) [PMID 32814053]; MSRB2 (IntAct) [PMID 32814053]; MTF2 (IntAct) [PMID 32814053]; MYBPHL (IntAct/BioGRID) [PMID 32296183, 32814053]; MYCN (BioGRID) [PMID 35013218]; MYL11 (IntAct) [PMID 32814053]; MYL4 (HPRD) [PMID 15174051]; MYO15B (BioGRID) [PMID 16189514]; NAA16 (IntAct) [PMID 32814053]; NAP1L3 (IntAct) [PMID 32814053]; NCOA3 (HPRD) [PMID 15174051]; NEBL (IntAct) [PMID 32814053].
GFAP interacts with NEFL (IntAct/BioGRID/HPRD) [PMID 16049941, 26871637, 32296183, 32814053, 33961781]; NEFM (IntAct/BioGRID) [PMID 28514442, 33961781]; NEIL3 (BioGRID) [PMID 35031058]; NEK6 (IntAct/BioGRID) [PMID 32296183]; NES (IntAct/BioGRID) [PMID 28514442, 33961781, 34079125]; NFATC4 (BioGRID) [PMID 33961781]; NFKBID (IntAct/BioGRID) [PMID 32296183]; NFX1 (IntAct) [PMID 32814053]; NKAIN3 (BioGRID) [PMID 33961781]; NLRC4 (HPRD) [PMID 15174051]; NOD1 (IntAct) [PMID 32814053]; NPHS1 (HPRD) [PMID 15174051]; NSF (HPRD) [PMID 16049941]; NSMF (IntAct) [PMID 32814053]; NT5DC1 (IntAct/BioGRID) [PMID 26186194, 28514442]; NTAQ1 (IntAct/BioGRID) [PMID 32296183]; NUDT19 (BioGRID) [PMID 34079125]; NUDT21 (IntAct) [PMID 32814053]; NXF1 (IntAct/BioGRID) [PMID 25416956, 31515488, 32296183]; OBSL1 (HPRD) [PMID 15174051]; OR2T6 (HPRD) [PMID 15174051]; OR3A2 (HPRD) [PMID 15174051]; OR8D2 (HPRD) [PMID 15174051]; OTUB1 (IntAct) [PMID 32814053]; OTUD7B (IntAct) [PMID 32814053].
GFAP interacts with P2RY8 (IntAct/BioGRID) [PMID 26186194, 28514442, 33961781]; PAG1 (BioGRID) [PMID 33961781]; PALB2 (HPRD) [PMID 15174051]; PCDH1 (HPRD) [PMID 15174051]; PCED1B (HPRD) [PMID 15174051]; PCSK7 (IntAct) [PMID 32814053]; PDCD6IP (BioGRID) [PMID 12771190]; PDE4B (HPRD) [PMID 15174051]; PDLIM1 (IntAct/BioGRID/HPRD) [PMID 16189514, 29892012, 31515488]; PDLIM5 (IntAct) [PMID 32814053]; PDLIM7 (IntAct/BioGRID) [PMID 16189514]; PDP2 (BioGRID) [PMID 33961781]; PDZK1 (IntAct/BioGRID/HPRD) [PMID 16189514, 32814053]; PDZRN4 (HPRD) [PMID 15174051]; PECAM1 (IntAct) [PMID 32814053]; PEG3 (HPRD) [PMID 15174051]; PER1 (IntAct) [PMID 32814053]; PERP (IntAct) [PMID 32814053]; PF4V1 (HPRD) [PMID 15174051]; PGAM1 (HPRD) [PMID 16049941]; PHF19 (IntAct) [PMID 32814053]; PIAS2 (IntAct/BioGRID) [PMID 25416956, 25910212, 32296183]; PIH1D2 (IntAct/BioGRID) [PMID 25416956, 31515488]; PIK3R1 (IntAct) [PMID 32814053]; PKP3 (IntAct) [PMID 32814053].
GFAP interacts with PLA2G4F (HPRD) [PMID 15174051]; PLAG1 (HPRD) [PMID 15174051]; PLB1 (IntAct) [PMID 32814053]; PLK1 (BioGRID) [PMID 34079125]; PNMA5 (IntAct) [PMID 32814053]; PNP (IntAct) [PMID 32814053]; POM121 (IntAct/BioGRID/HPRD) [PMID 16189514]; POM121C (BioGRID/HPRD) [PMID 16189514]; POU6F2 (HPRD) [PMID 15174051]; PPBP (HPRD) [PMID 15174051]; PPIA (HPRD) [PMID 16049941]; PPP1R16A (IntAct) [PMID 32814053]; PPP1R16B (IntAct/BioGRID) [PMID 32296183]; PPP1R18 (IntAct/BioGRID) [PMID 32296183]; PPP1R21 (IntAct) [PMID 32814053]; PRG4 (HPRD) [PMID 15174051]; PRKACA (HPRD) [PMID 2155236]; PRKCA (HPRD) [PMID 2155236]; PRKCG (BioGRID) [PMID 20395553]; PRKN (BioGRID) [PMID 35256949]; PRPH (BioGRID) [PMID 34079125]; PRSS3 (HPRD) [PMID 15174051]; PSEN1 (BioGRID/HPRD) [PMID 12058025]; PSEN2 (BioGRID) [PMID 12058025]; PSMC4 (BioGRID) [PMID 34079125].
GFAP interacts with PTBP3 (IntAct) [PMID 22575643]; QTRT2 (HPRD) [PMID 15174051]; RAB38 (IntAct) [PMID 32814053]; RAB3IP (IntAct) [PMID 32814053]; RAB5A (IntAct) [PMID 32814053]; RANBP2 (HPRD) [PMID 15174051]; RANBP3 (HPRD) [PMID 15174051]; RASSF1 (IntAct) [PMID 32814053]; RASSF2 (IntAct) [PMID 32814053]; RASSF5 (IntAct) [PMID 32814053]; RASSF8 (IntAct) [PMID 32814053]; RBCK1 (HPRD) [PMID 16189514]; RECQL4 (BioGRID) [PMID 29229926]; RESF1 (HPRD) [PMID 15174051]; RHPN1 (IntAct) [PMID 32814053]; RIBC2 (IntAct/BioGRID/HPRD) [PMID 16189514, 31515488]; RIGI (BioGRID) [PMID 32513696]; RLF (HPRD) [PMID 15174051]; ROCK1 (HPRD) [PMID 9099667]; RORA (IntAct/BioGRID) [PMID 25416956]; RSPRY1 (IntAct/BioGRID) [PMID 28514442]; RUFY4 (IntAct) [PMID 32814053]; RYBP (IntAct) [PMID 32814053]; RYR2 (HPRD) [PMID 15174051]; S100A1 (HPRD) [PMID 10510252].
GFAP interacts with S100B (HPRD) [PMID 10510252]; SACS (HPRD) [PMID 15174051]; SAMD3 (IntAct) [PMID 32814053]; SAXO1 (IntAct) [PMID 32814053]; SCAF1 (HPRD) [PMID 15174051]; SCAPER (IntAct) [PMID 32814053]; SCN5A (HPRD) [PMID 15174051]; SEC61B (HPRD) [PMID 15174051]; SEMA6C (HPRD) [PMID 15174051]; SERPING1 (HPRD) [PMID 15174051]; SETX (HPRD) [PMID 15174051]; SGO2 (HPRD) [PMID 15174051]; SH3BP5 (HPRD) [PMID 15174051]; SH3YL1 (IntAct/BioGRID/HPRD) [PMID 16189514, 25416956]; SHC1 (BioGRID) [PMID 24189400]; SIPA1L2 (BioGRID) [PMID 34079125]; SIPA1L3 (BioGRID) [PMID 34079125]; SIRT2 (BioGRID) [PMID 34079125]; SKIC8 (IntAct) [PMID 32814053]; SKP2 (IntAct/BioGRID) [PMID 28514442]; SLA2 (HPRD) [PMID 15174051]; SLC1A5 (HPRD) [PMID 15174051]; SLC25A13 (HPRD) [PMID 15174051]; SLC9A8 (HPRD) [PMID 15174051]; SLU7 (IntAct) [PMID 32814053].
GFAP interacts with SMAD2 (IntAct) [PMID 20195357]; SMARCA2 (IntAct/BioGRID) [PMID 21653829]; SMARCB1 (IntAct/BioGRID) [PMID 27229929, 32814053]; SMARCD1 (IntAct) [PMID 32814053]; SMPD4 (BioGRID) [PMID 34079125]; SNRNP40 (IntAct) [PMID 32814053]; SNW1 (IntAct) [PMID 32814053]; SOAT1 (IntAct/BioGRID) [PMID 29128334]; SORBS3 (HPRD) [PMID 15174051]; SPAST (HPRD) [PMID 15174051]; SPATA2 (IntAct) [PMID 32814053]; SPATA22 (IntAct) [PMID 32814053]; SPATA2L (IntAct) [PMID 32814053]; SPATA31A7 (HPRD) [PMID 15174051]; SPDL1 (BioGRID) [PMID 30258100]; SPRED1 (IntAct) [PMID 32814053]; SPRED2 (IntAct) [PMID 32814053]; SPTAN1 (HPRD) [PMID 16049941]; SRC (HPRD) [PMID 11379820]; ST13 (HPRD) [PMID 15174051]; STAT1 (IntAct/BioGRID) [PMID 20936779]; STK36 (IntAct) [PMID 32814053]; STXBP1 (HPRD) [PMID 16049941]; SULT4A1 (IntAct) [PMID 32814053]; SYNC (IntAct/BioGRID) [PMID 28514442, 32814053, 33961781].
GFAP interacts with SYNM (BioGRID) [PMID 34079125]; TARDBP (BioGRID) [PMID 29715546]; TASOR2 (IntAct) [PMID 32814053]; TBC1D21 (IntAct/BioGRID) [PMID 32296183]; TBC1D22B (IntAct/BioGRID) [PMID 32296183]; TCAP (IntAct) [PMID 32814053]; TCHP (BioGRID) [PMID 34079125]; TEKT2 (IntAct/BioGRID) [PMID 28514442]; TFCP2 (BioGRID) [PMID 31501420]; TFIP11 (IntAct/BioGRID) [PMID 32296183]; THAP1 (IntAct) [PMID 32814053]; THRAP3 (HPRD) [PMID 15174051]; TIAM1 (HPRD) [PMID 15174051]; TLE5 (IntAct/BioGRID) [PMID 25416956]; TLN2 (HPRD) [PMID 15174051]; TLR4 (BioGRID) [PMID 29382328]; TMEM115 (HPRD) [PMID 15174051]; TMEM131 (BioGRID) [PMID 34079125]; TMEM186 (IntAct) [PMID 32814053]; TMEM201 (BioGRID) [PMID 34079125]; TMEM209 (BioGRID) [PMID 34079125]; TNFAIP1 (IntAct) [PMID 32814053]; TNRC6A (BioGRID) [PMID 34079125]; TOM1 (IntAct) [PMID 32814053]; TP53 (BioGRID) [PMID 34079125].
GFAP interacts with TP53BP2 (BioGRID) [PMID 32296183]; TPT1 (IntAct) [PMID 27607350]; TRAPPC11 (HPRD) [PMID 15174051]; TRIM27 (IntAct/BioGRID) [PMID 25416956, 25910212]; TRIM67 (BioGRID) [PMID 36215168]; TRIM69 (IntAct) [PMID 32814053]; TRIM9 (BioGRID) [PMID 33961781]; TSC1 (IntAct/BioGRID) [PMID 21653829]; TSC22D1 (HPRD) [PMID 15174051]; TSNAX (IntAct) [PMID 32814053]; TTN (HPRD) [PMID 15174051]; TTPAL (HPRD) [PMID 15174051]; TTR (HPRD) [PMID 15174051]; TUBB (HPRD) [PMID 16049941]; TUBGCP4 (IntAct/BioGRID) [PMID 16189514, 31515488]; TUT7 (IntAct) [PMID 32814053]; TXN (IntAct) [PMID 32814053]; UBALD2 (BioGRID) [PMID 33961781]; UBASH3A (IntAct/BioGRID) [PMID 32296183, 35914814]; UBASH3B (BioGRID) [PMID 24189400]; UBE3A (BioGRID) [PMID 26506232]; UBR1 (IntAct/BioGRID) [PMID 28514442, 33961781]; UBR2 (IntAct/BioGRID) [PMID 28514442]; UBXN8 (IntAct) [PMID 32814053]; UCHL1 (HPRD) [PMID 16049941].
GFAP interacts with UFD1 (BioGRID) [PMID 34079125]; UNC13D (BioGRID) [PMID 34079125]; UNG (HPRD) [PMID 16049941]; USP10 (IntAct/BioGRID) [PMID 28514442, 32814053]; VIM (IntAct/BioGRID/HPRD) [PMID 16189514, 28514442, 32296183, 32814053, 33961781, 34079125]; VSX2 (IntAct) [PMID 32814053]; WBP2 (BioGRID) [PMID 29497031]; WDR83 (IntAct) [PMID 32814053]; WFS1 (IntAct) [PMID 32814053]; WWOX (IntAct) [PMID 32814053]; XPNPEP3 (BioGRID) [PMID 33961781]; YAP1 (BioGRID) [PMID 31501420]; YES1 (IntAct/BioGRID) [PMID 32296183]; YWHAZ (HPRD) [PMID 16049941]; ZBTB18 (IntAct) [PMID 35800763]; ZC2HC1C (IntAct/BioGRID) [PMID 25416956, 32814053]; ZFPM2 (IntAct) [PMID 32814053]; ZHX3 (IntAct) [PMID 32814053]; ZKSCAN3 (IntAct) [PMID 32814053]; ZKSCAN5 (IntAct) [PMID 32814053]; ZNF143 (BioGRID) [PMID 33961781]; ZNF19 (IntAct) [PMID 32814053]; ZNF20 (IntAct) [PMID 32814053]; ZNF232 (IntAct/HPRD) [PMID 15174051, 32814053]; ZNF292 (HPRD) [PMID 15174051].
GFAP interacts with ZNF302 (IntAct) [PMID 32814053]; ZNF410 (IntAct) [PMID 32814053]; ZNF436 (IntAct) [PMID 32814053]; ZNF444 (IntAct) [PMID 32814053]; ZNF488 (IntAct) [PMID 32814053]; ZNF500 (IntAct) [PMID 32814053]; ZNF572 (IntAct) [PMID 32814053]; ZNF581 (IntAct) [PMID 32814053]; ZNF655 (IntAct/BioGRID) [PMID 32296183]; ZNF774 (IntAct/BioGRID) [PMID 32296183, 32814053]; ZSCAN22 (IntAct) [PMID 32814053]; ZSCAN9 (IntAct) [PMID 32814053]; ZUP1 (BioGRID) [PMID 29563501].